Organism: Mus musculus
Source: Gene Ontology annotations
Aspect: molecular function
Evidence codes: IBA biological aspect of ancestor; IDA direct assay; IEA electronic annotation; IMP mutant phenotype; IPI physical interaction; ISO sequence orthology; ISS sequence or structural similarity

Genes annotated directly (18):
- Itga4 (integrin alpha 4): enables, IMP PMID:8145052; ISO
- Ssc5d (scavenger receptor cysteine rich family, 5 domains): enables, IDA PMID:21217009
- Mmp2 (matrix metallopeptidase 2): enables, ISO; IEA
- Hsd17b12 (hydroxysteroid (17-beta) dehydrogenase 12): enables, IDA PMID:18757743
- Igfbp5 (insulin-like growth factor binding protein 5): enables, IDA PMID:19236847; IBA; IEA
- Itgb3 (integrin beta 3): enables, IBA; IEA; ISO
- Ccdc80 (coiled-coil domain containing 80): enables, IDA PMID:18757743
- Igfbp6 (insulin-like growth factor binding protein 6): enables, IBA
- Tnfaip6 (tumor necrosis factor alpha induced protein 6): enables, ISS; IEA; ISO
- Mfap2 (microfibrillar-associated protein 2): enables, IPI with Fn1 (has input Fn1) PMID:18281502
- Loxl3 (lysyl oxidase-like 3): enables, IDA PMID:26954549
- Vegfa (vascular endothelial growth factor A): enables, ISS; IEA; ISO
- Igfbp3 (insulin-like growth factor binding protein 3): enables, IDA PMID:19236847; IBA; IEA
- Lilrb4a (leukocyte immunoglobulin-like receptor, subfamily B, member 4A): enables, IDA PMID:34089617
- Sdc4 (syndecan 4): enables, ISO; IEA
- 2300002M23Rik (RIKEN cDNA 2300002M23 gene): enables, IDA PMID:18757743
- Itgb1: enables, IBA; ISO; IEA
- Thbs1 (thrombospondin 1): enables, ISS; ISO

Genes annotated directly: enables, ISO (13):
Cts8, Ctsm, Ctsj, Tnc, Itga3, Mmp9, Thbs4, Ccn2, Ctsl, Cts3, Comp, BC051665, Mmp13

Genes annotated directly: enables, IEA; ISO (9):
Ctsk, Ctss, Epha1, Fbln1, Fstl3, Itgav, Lrrc15, Myoc, Plekha2

GO term: fibronectin binding
Binding to a fibronectin, a group of related adhesive glycoproteins of high molecular weight found on the surface of animal cells, connective tissue matrices, and in extracellular fluids.
Identifier: GO:0001968
Parent terms: is a protein binding
